Organism: Mus musculus
Source: MSigDB 2026.2.Mm, Mammalian Phenotype Ontology

Members (14):
- Epor (erythropoietin receptor)
- Mir144 (microRNA 144)
- Mir451a (microRNA 451a)
- Egr1 (early growth response 1)
- Relb (Relb proto-oncogene, NFKB subunit)
- Plek2 (pleckstrin 2)
- Wipf1 (WAS/WASL interacting protein family, member 1)
- Fancd2 (Fanconi anemia, complementation group D2)
- Uros (uroporphyrinogen III synthase)
- Rps12 (ribosomal protein S12)
- Slfn14 (schlafen 14)
- Jak3 (Janus kinase 3)
- Ptprc (protein tyrosine phosphatase receptor type C)
- Wdr1 (WD repeat domain 1)

Set: MP_ABNORMAL_BONE_MARROW_ERYTHROPOIESIS
any anomaly in the process of the formation of enucleated fetal and/or adult erythrocytes in the bone marrow
Exact source: MP:0015012
